egg activation
Danio rerio, ZFIN single-gene phenotypes, by affected structure or process

The process in which the egg becomes metabolically active, initiates protein and DNA synthesis and undergoes structural changes to its cortex and/or cytoplasm.

Identifier: GO:0007343
Parent terms: is a cell activation; part of single fertilization
Child terms with annotated genes: prevention of polyspermy (5); positive regulation of cytosolic calcium ion concentration involved in egg activation (1)
Aspect: biological process

Genes whose perturbation gives this phenotype (5):
- dchs1b (dachsous cadherin-related 1b): (process quality) dchs1b<fh275/fh275>; e116Tg ZDB-PUB-150711-1
- kif5ba (kinesin family member 5B, a): (decreased process quality) kif5ba<ae12/ae12> (AB) ZDB-PUB-150809-7; (decreased process quality) kif5ba<ae11/+>; kif5ba<ae12/+> (AB) ZDB-PUB-150809-7
- ptbp1a (polypyrimidine tract binding protein 1a): (disrupted) ptbp1a<p50ada> ZDB-PUB-090814-10
- ybx1 (Y box binding protein 1): (process quality) ybx1<tsu3d5i/+> (TU) ZDB-PUB-180824-2
- birc5b (baculoviral IAP repeat containing 5b): (disrupted) birc5b<p1aiue> ZDB-PUB-130605-11

Further genes annotated to more specific terms (2):
zfyve26, mid1ip1l
